GO0046903 secretion
Homo sapiens, miEAA, miRWalk GO mature

microRNAs (17):
hsa-let-7a-5p, hsa-let-7b-5p, hsa-let-7c-5p, hsa-miR-103a-3p, hsa-miR-155-5p, hsa-miR-15b-5p, hsa-miR-193b-3p, hsa-miR-218-5p, hsa-miR-26a-5p, hsa-miR-26b-5p, hsa-miR-32-5p, hsa-miR-34a-5p, hsa-miR-505-3p, hsa-miR-505-5p, hsa-miR-93-5p, hsa-miR-98-5p, hsa-miR-99b-3p
